Organism: Homo sapiens
Source: GenCC gene-disease validity submissions

Genes (1):
- TMEM216 (transmembrane protein 216): strong (autosomal recessive, Labcorp Genetics (formerly Invitae)) PMID:20512146 PMID:22282472; strong (autosomal recessive, G2P) PMID:20036350 PMID:20512146

Disease: Joubert syndrome 2
Identifier: MONDO:0011963
